Myelodysplastic/myeloproliferative disease
Homo sapiens, Enrichr library Rare Diseases AutoRIF Gene Lists

Set type: genes associated with a disease
Resource: https://amp.pharm.mssm.edu/geneshot/

Genes (104):
ABL1 ABO ADM ARHGEF1 ASXL1 BAD BAX BCR BID BRAF CALR CBL CD14 CD163 CD19 CD1A CD2 CD33 CD34 CD36 CD38 CD4 CD5 CD68 CD7
CDKN2A CDKN2B CEBPA CEL CIC CR1 CREBBP CSF3R DAO DNMT1 DNMT3A EFS EPO ETNK1 ETV6 EZH2 F3 FAS FGFR1 FIP1L1 FLT3 GAN GATA2 HIP1 HOXA9
HP HRAS IDH1 IDH2 IKZF1 IL10 INS JAK1 JAK2 KIT KRAS LYN MARCO MECOM MMUT MPL MPO MVD MX1 MYC NF1 NODAL NPM1 NRAS NRM
NUP98 PCM1 PDGFRA PDGFRB PIK3CB PTEN PTPN1 PTPN11 PTS RAN RARS1 RUNX1 SCT SETBP1 SF3B1 SHOC2 SKI SOS1 SRC SRSF2 TET2 TF TNF TP53 TPO
TRIM33 TYR U2AF1 WT1
